# snoRNA guided rRNA pseudouridine synthesis

Organism: Homo sapiens
Source: Gene Ontology annotations
Aspect: biological process
Evidence codes: IBA biological aspect of ancestor; IEA electronic annotation; ISS sequence or structural similarity

The intramolecular conversion of uridine to pseudouridine in an rRNA molecule during ribosome biogenesis using a snoRNA guide that targets the position of pseudouridylation.

Genes annotated directly (4):
- GAR1 (GAR1 ribonucleoprotein): involved in, IBA
- NAF1 (nuclear assembly factor 1 ribonucleoprotein): involved in, ISS
- NHP2 (NHP2 ribonucleoprotein): involved in, IEA
- NOP10 (NOP10 ribonucleoprotein): involved in, IEA

Identifier: GO:0000454
Parent terms: is a rRNA pseudouridine synthesis
